Phenotype: absent vertebral body
Species: Mus musculus
Database: Mouse Genome Informatics, Mammalian Phenotype annotations of single-gene genotypes
Description: absence of the main cylindrical portion of the vertebra ventral to the vertebral canal
Identifier: MP:0004668
Parent terms: is a abnormal vertebral body morphology

Genes whose perturbation gives this phenotype (6):
- Rpgrip1l (Rpgrip1-like): Rpgrip1l<tm1a(EUCOMM)Wtsi>/Rpgrip1l<tm1a(EUCOMM)Wtsi>
- Morc2a (microrchidia 2A): Morc2a<em1(IMPC)Wtsi>/Morc2a<em1(IMPC)Wtsi>
- T (brachyury, T-box transcription factor T): T<Wis>/T<+> PMID:8293872
- Pax1 (paired box 1): Pax1<Un-s>/Pax1<Un-s> PMID:8187635; Pax1<un-ex>/Pax1<un-ex> PMID:7875377; Pax1<Un-s>/Pax1<Un-s> PMID:9671740
- Tbx1 (T-box 1): Tbx1<tm1(Fgf8)Vite>/Tbx1<+> PMID:16696966
- Nkx3-2 (NK3 homeobox 2): Nkx3-2<tm1Bobh>/Nkx3-2<tm1Bobh> PMID:10449756
